Organism: Homo sapiens
Source: miEAA, NPInter mature

microRNAs (31):
hsa-miR-142-3p, hsa-miR-126-3p, hsa-miR-302a-3p, hsa-miR-550a-3p, hsa-miR-205-3p, hsa-miR-2276-3p, hsa-miR-30e-3p, hsa-miR-561-3p, hsa-miR-431-3p, hsa-miR-30a-3p, hsa-miR-382-3p, hsa-miR-450b-3p, hsa-miR-30d-3p, hsa-miR-127-3p, hsa-miR-511-5p, hsa-miR-29b-1-5p, hsa-miR-29b-2-5p, hsa-miR-1289, hsa-miR-302c-3p, hsa-miR-498-5p, hsa-miR-200a-3p, hsa-miR-150-3p, hsa-miR-4310, hsa-miR-323b-3p, hsa-miR-200c-3p,
hsa-miR-141-3p, hsa-miR-1909-3p, hsa-miR-1227-3p, hsa-miR-513b-5p, hsa-miR-9-3p, hsa-miR-582-3p

microRNA set: STAT4
